# conduct disorder (interaction)

Organism: Homo sapiens
Source: Harmonizome dataset GAD Gene-Disease Associations
Set type: disease
Association: gene-disease associations curated from genetic association studies
Measurement: genetic association by data aggregation from genome-wide association and other genetic association studies

disease cluster belonging to disease group psych (Genetic Association Database)

Genes (7):
ADH1C, MFHAS1, PPM1K, RBFOX1, RIT1, SLC6A1, ZBTB16
